# ZNF578 (zinc finger protein 578)

Organism: Homo sapiens
Source: ChEA3 tissue library, upper GI
Content: genes co-expressed with the factor in samples of this tissue

Co-expressed genes (300):
RP1-303A1.1, RP1-101G11.2, RP4-764D2.1, AC130464.1, MRPL44, ZG16B, HGF, PABIR1, BEST3, SULT2A1, AC108059.2, OR1N2, GDPD4, C16orf78, SOCS5P2, RP11-158I3.1, HMGB1P37, DPPA2, RP11-299H22.3, SRBD1, RPL31P35, RPL23AP49, SYNPR, ADAT3, LRRC72,
RPL21P71, SLC12A3, GRIK4, RPL7P6, RP4-535B20.2, RTL8B, TBC1D29P, CASP8, DET1, STAP1, RPL17P44, RP11-697H10.1, RP11-506B6.7, CMYA5, VEZT, RPL18AP7, MTND6P18, DUSP19, OTUD5, PLPP5, NEFH, RP11-113D6.10, SLC13A1, SLITRK5, CLMB,
PEX10, RPS2P52, RP3-375P9.2, COX7B2, RP11-452G18.2, RNF32, NBPF2P, MROH9, FGF22, ZNF134, RPL13AP23, RP11-463H24.1, RPL6P7, RPL7P24, DISC1, BEST2, NPIPA1, CTD-2021K4.1, PTPRVP, AGAP10P, TNRC18P2, CTC-329H14.1, IBA57, EEF2K, ZNF273,
RPL21P134, RPAP3, RP11-163G10.2, TEN1-CDK3, RPL23AP61, HAUS5, HLA-DOA, WDR44, SLC2A5, PRSS55, MEF2C, RP11-61D1.3, LIN9, RP11-112J1.1, GOLGA2P5, RP11-759F5.1, GLCCI1, RPL31P52, AXDND1, RPL7P23, IQCC, MAGED2, RP11-163G10.4, RP11-286N22.8, ZNF19,
PTGES3L, RP11-864G5.1, RP11-1109M24.7, SPTSSB, LRRC37A14P, ZMYM6, NPIPA5, REST, ZNRD2, RP11-33E15.1, WNT2, RP11-51F16.8, ZNF28, CENPBD1P, ERGIC2, RPL21P17, BRD7P1, PCMTD1, LHFPL3, RP11-15J10.8, CCR4, EXTL1, TADA2B, HSD3B2, FADS2B,
WIPI2, ABCB4, KIF4CP, C19orf73, OR7A5, APOBEC4, ANKRD50, LMO2, MAP1LC3B2, RP5-849L7.1, BCL7A, RPL7P52, AC092155.1, TPTEP1, TSPAN31, ACVRL1, ADCY8, TBC1D20, RP11-407P2.1, PRELID3BP1, TNFSF14, ZAN, RPS24P12, TRIM36, GREB1,
ZSCAN5C, PHB1P15, AGBL1, ARHGAP28, CA5AP1, IZUMO3, TRIL, OSGEPL1, FCRL4, DHX36, RP11-705C15.2, RP11-98P2.1, PABPC1L2B, CTA-125H2.3, NDUFA10, ABCC12, NPM1P10, CFAP54, SH2D4B, HECW1, ZNF462, GPR149, LSM6P2, CFTRP3, STAT4,
PSMC1P12, ZNF92P2, RP11-528A10.2, OR2H4P, SLC47A1, ZNF280D, NDUFA5P11, TTC8, NKAPL, NF1P11, NF1P4, CTC-484M2.1, C18orf63, ATPAF1, UBBP1, KLHL7, DEFB119, RP3-510O8.3, ATP10B, TMEM225, CALR4P, ZNF18, RP11-464D20.2, RP11-192B18.1, ARHGAP42P3,
ZNF479, ARL14EP, RP11-359I18.1, AP000445.1, AC090283.3, PAGE3, RP11-548K12.12, KB-67B5.12, CIR1P2, AMD1P2, RPL13AP7, OR4A7P, OR10G6, RHO, RP11-126O22.4, OR10H3, TLN2, ARSK, OR4A43P, OR2X1P, RP3-416J7.1, HAUS6P2, C5orf52, TUBB8P9, HSPD1P21,
MYOCD, RPAP2, PCDHGA9, IL22, RPS19P3, LL22NC03-88E1.18, RFPL4AP6, OR5AC4P, RP11-58A17.2, BRD7P6, PHETA2, KISS1R, RPL12P22, OCM, PPP4R1L, RCN1P2, RPL6P9, RPL7P55, LHX9, CCDC54, AC083899.1, RP11-126O22.2, YRDC, PPM1M, TRIM60P18,
NEU1, RP11-175P13.3, GPN2, TLE1, PPATP2, AC021106.1, CLDN16, GATAD1, ARSH, METTL8, NSMCE3, AF111168.1, RP11-304C16.3, RP11-546B8.6, RPSAP2, TM2D3, SLC25A24, SEMA4A, MRRF, TCHHL1, UBE2V2P3, GPR37L1, RAB11FIP2, CACTIN, GSKIP,
XIAP, LRRC55, PLA2G4D, HABP4, RP11-49I11.3, MGAT4C, RNF19A, ACSM2A, AL354822.1, SSTR2, ADNP2, RP11-389C8.1, GYG2P1, RBMX2P2, RP11-548K12.13, HTN1, MMP11, POTEE, TRIM53AP, IMMP1L, SPEN, KLRF2, FRMPD3, BOLA3P4, MYO16
